microautophagy
Homo sapiens, Harmonizome dataset GO Biological Process Annotations 2015

The transfer of cytosolic components into the lysosomal compartment by direct invagination of the lysosomal membrane without prior sequestration into an autophagosome. The engulfing membranes fuse, resulting in the lysosomal delivery of the cargo wrapped in a single membrane derived from the invaginated lysosomal membrane. In S. cerevisiae, the vacuole is the lysosomal compartment. (Gene Ontology, GO_0016237)

Link: http://amigo.geneontology.org/amigo/term/GO:0016237
Set type: biological process

Genes (2):
- ATG7 (autophagy related 7)
- ATG9A (autophagy related 9A)
